Organism: Mus musculus
Source: miEAA, GO Annotations indirect mature

microRNAs (22):
mmu-miR-126a-3p, mmu-miR-133a-3p, mmu-miR-148a-3p, mmu-miR-148b-3p, mmu-miR-152-3p, mmu-miR-15a-5p, mmu-miR-18a-5p, mmu-miR-19b-3p, mmu-miR-1a-3p, mmu-miR-29a-3p, mmu-miR-29b-3p, mmu-miR-3065-5p, mmu-miR-3090-5p, mmu-miR-30e-5p, mmu-miR-329-3p, mmu-miR-346-3p, mmu-miR-362-3p, mmu-miR-362-5p, mmu-miR-425-5p, mmu-miR-466i-3p, mmu-miR-494-3p, mmu-miR-694

microRNA set: negative regulation of vascular associated smooth muscle cell apoptotic process (GO:1905460)
